# memory B cell differentiation

Organism: Bos taurus
Source: Gene Ontology annotations
Aspect: biological process
Evidence codes: IEA electronic annotation

The process in which a B cell acquires the specialized features of a memory B cell. Memory B cells are cells that can respond rapidly to antigen re-exposure by production of high-affinity antibody.

Genes annotated directly (1):
- ST3GAL1 (ST3 beta-galactoside alpha-2,3-sialyltransferase 1): involved in, IEA

Identifier: GO:0002319
Synonyms: memory B lymphocyte differentiation; memory B-cell differentiation; memory B-lymphocyte differentiation
Parent terms: is a mature B cell differentiation involved in immune response; is a immunological memory formation process
